Relations of Homo sapiens SNORA13 in curated interaction databases, through Pathway Commons

SNORA13 interacts with NXF1 (BioGRID) [PMID 22658674]; RNA18S5 (IntAct) [PMID 27184079]; SHMT2 (BioGRID) [PMID 22658674]; TRIM25 (BioGRID) [PMID 29117863].